Organism: Homo sapiens
Source: Enrichr library DepMap WG CRISPR Screens Broad CellLines 2019
Set type: genes whose CRISPR knockout reduces the fitness of a cancer cell line
Resource: https://depmap.org/

Genes (471):
MRPL51, FPGS, MT2A, PNISR, YBEY, CPAP, RBM47, KRTAP9-8, ATP6V0D1, TEPSIN, TMEM208, ZNF24, FANCM, FOXM1, CLCC1, SLC39A10, NOA1, UBE2Z, MUS81, LIMD2, NCOR2, NUP37, FAAP24, CASC3, CTNNB1,
CLK2, NDUFC2, UFC1, ACTR5, DCAF6, FOXA2, MCRS1, SAMD4A, ATP2B1, MED24, CARM1, CAD, TYMS, FSAF1, PPP2R2A, STRA13, MAD2L1BP, RMND1, DPPA2, ADAT3, PSMD9, YAP1, TRAF2, NDUFS1, ARNT,
ST8SIA1, TMEM69, STX4, DDX28, SDHAF1, KLK9, AHCYL1, SMUG1, MINDY2, DAO, FECH, SLC7A1, EFR3A, RBFA, HNRNPCL1, HS6ST1, WDTC1, MRPS2, HSD11B1L, IGF1R, GABPB1, CCDC77, RFK, SUDS3, PCNX3,
SET, SLC20A1, PLAAT5, SNRPB2, FBXW11, CDK12, GTF2F1, DET1, MRPL58, UBALD1, TAF1A, GPATCH1, MATR3, ATP5F1A, ELOF1, FOXL2, FANCF, TFAP4, NAMPT, SH3BGRL3, SUPT3H, FH, AP1G1, PLEKHN1, GATC,
ASH2L, DNAJB11, PAFAH1B2, WDR83OS, GATB, COX11, GOLGA6L10, CEP135, GTPBP8, CHTF18, KXD1, VPS54, FCGR1BP, CAND1, TRMT61A, KCTD10, CYB5B, UMPS, RNASEH2A, PDZK1IP1, SUPT7L, UCHL5, AMBRA1, BBLN, GGT1,
EIF5AL1, PIAS1, AIP, DCAF15, ATPAF2, PCSK9, GPR137C, SOX5, ARHGAP23, DNAJB6, VCPIP1, PPP6R3, CLPB, UQCR10, NDUFB7, MTG1, CFAP410, MPI, FOSL1, NEK6, PAICS, MALSU1, CCP110, CEP152, GIGYF2,
TPM4, NRDC, RBX1, AHR, ARHGAP9, TADA1, ICMT, RGPD4, NDUFS3, ADNP, PAGR1, CNTNAP1, RBM5, RPRD2, PCNT, CS, ZC3H11A, ATP5PB, UBE2G1, MIEN1, CNEP1R1, AP1B1, BCCIP, CCDC78, COA6,
GOLGA6D, TAF6L, COP1, IBA57, ZBTB7A, FBXW7, RBM15, COQ5, OST4, BRD9, ECSIT, TCF7L2, PTDSS1, DHX38, STT3B, BIRC6, RPUSD3, ADSS2, CTBP2, SCARB1, ACLY, TMEM242, MIGA2, PROCA1, WRAP73,
FANCL, PSAT1, NDUFAF2, IRS1, UXS1, TBX3, TEFM, HSP90AA1, MCEE, ESPN, CWC25, ATIC, AP3B1, EMC6, PDS5A, SREBF1, LIFR, COA5, PARL, KCNA10, ACTG1, ATXN10, MTRF1L, KIF15, TFB1M,
DDA1, ARF1, PTCD1, MBD3, OLFM4, PRPF39, PAK6, EIPR1, USP19, EPC2, RFX5, FAAP100, ZNF638, ITGA4, PYURF, RPIA, TVP23C, NME6, IFNLR1, RBSN, MRPL37, COX4I1, MRPL44, NPIPA5, ARL8B,
UBFD1, OR2A1, ZC3H10, MRM2, PFAS, OR3A3, DDX39B, MED23, PEF1, PTMA, DIDO1, WDR48, GFPT1, CEP97, TIPRL, KIF18B, CNPY2, AMD1, SLC3A2, ASF1B, DDX19B, MED27, RXRA, DYRK1A, ENSA,
EGR1, HAX1, ALG6, DARS2, TNPO1, RAB11A, PGM3, FDX2, EXOC2, USP1, NIBAN2, SLC1A5, TAF5L, SREK1, REXO2, SPOCD1, UQCC2, KIAA1143, FCHO2, FANCA, BTAF1, RAMAC, CTU1, ASPM, TBC1D29P,
MYCBP, RPL22L1, TSC22D2, UGP2, FANCI, MRPL46, CDK2AP2, GTF3C3, FANCC, KMT5A, XPOT, PUM1, GIGYF1, KBTBD2, CYB5R4, MMACHC, NUP58, AP1G2, SLC25A28, DLG5, TRIT1, CSH2, SGPP1, STT3A, BRMS1,
ATP5PO, MTMR6, GNB2, KIF20A, NDUFA13, PCED1B, PSG8, FOXRED1, NDUFA10, ASPRV1, NSUN4, MTR, NDUFS8, MSRB1, CERCAM, TRIP13, MICOS13, OPA1, TAF9, RAB10, STIP1, TLK2, CBLN1, CELA1, CEBPB,
MRPL1, PSRC1, BORCS7, LIG1, FASN, SPTSSA, COQ7, ZNF133, USP17L5, SLC38A2, GOLGA6B, NUBPL, DHX35, MARK2, CYLD, WRAP53, ATP5PF, KLF5, PPIAL4D, NRBF2, DOLPP1, TRIM49C, TBP, XTBD1, SPG21,
VPS39, HCRTR1, GPHRA, LCMT1, MRPS15, SP3, LENG1, CENPL, KRAS, SLC30A9, FANCD2, GOLGA8N, FURIN, NLRP13, MYT1L, DCDC2B, MTERF4, POLG, MAF1, YME1L1, EXT1, YWHAZ, SP1, CARS2, HYCC2,
ACACA, RPUSD4, PMM2, HERC2, JAK1, STAT3, SSB, CCDC12, SMAGP, STXBP3, COX10, SLC2A1, MED25, SCO1, MAPKAP1, CEP68, HNF1B, COX18, FAAP20, PAN2, GTPBP10, TBKBP1, SLBP, ZSCAN20, TMEM97,
CENPP, MRM3, NDUFB5, LIG3, SRD5A3, RNF103, TUBD1, SNRPA, UQCC1, TEAD3, LIMS1, CSDE1, GFM2, TAF4, IL6ST, LEO1, NDUFB9, EIF4E2, CHKA, DNMT1, PPCDC, DNAJA1, SLC11A1, MAPRE1, COIL,
WDR83, NSRP1, GADD45GIP1, OGFR, HNF1A, GART, MRPL23, MRPL24, NDUFAF1, PDCL, FAM219A, ARMC5, FANCG, GRHL2, BRD2, CPAMD8, COPS9, XRCC1, TRNAU1AP, DDN, HDAC4

Gene list: KE-39
